Organism: Xenopus laevis
Source: Gene Ontology annotations
Aspect: biological process
Evidence codes: IEA electronic annotation; ISS sequence or structural similarity

Genes annotated directly (3):
- vamp7.S: acts upstream of or within, IEA
- vamp7.L: acts upstream of or within, IEA
- vamp2.L: acts upstream of or within, ISS

Further genes annotated to more specific terms (5):
- atp13a2.L (ATPase cation transporting 13A2 L homeolog)
- pikfyve.L (phosphoinositide kinase, FYVE finger containing L homeolog)
- uso1.L
- uso1.S
- vps41.S (VPS41, HOPS complex subunit S homeolog)

GO term: vesicle fusion
Fusion of the membrane of a transport vesicle with its target membrane.
Identifier: GO:0006906
Parent terms: is a vesicle organization; is a organelle membrane fusion; part of vesicle-mediated transport
Child terms with annotated genes: endosomal vesicle fusion (1); vesicle fusion with Golgi apparatus (2); autophagosome-lysosome fusion (1); phagosome-lysosome fusion (1)
